synaptic vesicle maturation
Danio rerio, ZFIN single-gene phenotypes, by affected structure or process

Steps required to form an initiated synaptic vesicle into a fully formed and transmissible synaptic vesicle.

Identifier: GO:0016188
Parent terms: is a vesicle organization; is a developmental maturation
Child terms with annotated genes: synaptic vesicle lumen acidification (1)
Aspect: biological process

Genes whose perturbation gives this phenotype (1):
- dmxl2 (Dmx like 2): (decreased process quality) dmxl2<t26173/t26173> ZDB-PUB-120813-5; (decreased process quality) dmxl2<t21192/t21192> ZDB-PUB-120813-5
